Glechoma hederacea: curated Gene Ontology annotations
Source: UniProt-GOA
Evidence codes: IDA direct assay; ISS sequence or structural similarity

chloroplast (cellular component, GO:0009507)
- VAN (Vanillin synthase, chloroplastic): located in, ISS

phenyloplast (cellular component, GO:0062116)
- VAN: located in, ISS

ferulate metabolic process (biological process, GO:0033494)
- VAN: involved in, IDA PMID:24941968

phenylpropanoid biosynthetic process (biological process, GO:0009699)
- VAN: involved in, IDA PMID:24941968

vanillin biosynthetic process (biological process, GO:0042189)
- VAN: involved in, IDA PMID:24941968

hydro-lyase activity (molecular function, GO:0016836)
- VAN: enables, IDA PMID:24941968

identical protein binding (molecular function, GO:0042802)
- VAN: enables, ISS

protein homodimerization activity (molecular function, GO:0042803)
- VAN: enables, ISS
